GO term: early phagosome
Species: Caenorhabditis elegans
Database: Gene Ontology annotations
Description: A membrane-bounded intracellular vesicle as initially formed upon the ingestion of particulate material by phagocytosis.
Identifier: GO:0032009
Synonyms: early phagocytic vesicle
Parent terms: is a phagocytic vesicle
Aspect: cellular component
Evidence codes: IDA direct assay

Genes annotated directly (5):
- lst-4 (PX domain-containing protein;Sorting nexin lst-4): located in, IDA PMID:21148288
- snx-6 (PX domain-containing protein;Sorting nexin/Vps5-like C-terminal domain-containing protein): located in, IDA PMID:21148288
- snx-1 (PX domain-containing protein): located in, IDA PMID:21148288
- epn-1 (ENTH domain-containing protein): located in, IDA PMID:23861060
- piki-1 (Phosphatidylinositol 3-kinase piki-1): located in, IDA PMID:22272187
